positive regulation of translational initiation
Sus scrofa, Gene Ontology annotations

Any process that activates or increases the frequency, rate or extent of translational initiation.

Identifier: GO:0045948
Synonyms: up regulation of translational initiation; up-regulation of translational initiation; upregulation of translational initiation
Parent terms: is a regulation of translational initiation; is a positive regulation of translation
Regulates: positively regulates translational initiation
Child terms with annotated genes: positive regulation of translational initiation in response to stress (2); positive regulation of cytoplasmic translational initiation (4)
Aspect: biological process
Evidence codes: IBA biological aspect of ancestor; IEA electronic annotation

Genes annotated directly (3):
- BOLL (boule homolog, RNA binding protein): involved in, IBA; IEA
- HABP4 (hyaluronan binding protein 4): involved in, IBA; IEA
- UHMK1 (U2AF homology motif kinase 1): involved in, IBA; IEA

Genes annotated directly: involved in, IEA (8):
- DDX3X (DEAD-box helicase 3 X-linked)
- DHX29 (DExH-box helicase 29)
- EIF2B2 (eukaryotic translation initiation factor 2B subunit beta)
- EIF2B5 (eukaryotic translation initiation factor 2B subunit epsilon)
- MTOR (mechanistic target of rapamycin kinase)
- RPS6KB1 (ribosomal protein S6 kinase B1)
- RPS6KB2 (ribosomal protein S6 kinase B2)
- YTHDF3 (YTH N6-methyladenosine RNA binding protein F3)

Further genes annotated to more specific terms (6):
DNAJC3, METTL3, NCK1, PKP1, PPP1R15A, YTHDF2
